DNA repair variant
Caenorhabditis elegans, WormBase phenotype annotations

Any variation in the process of restoring DNA after damage.  DNA damage can be caused by a many chemical or physical agents, and this damage is repaired by a variety  of different DNA repair pathways.

Identifier: WBPhenotype:0001938
Parent terms: is a DNA metabolism variant
Child terms with annotated genes: mitochondrial DNA repair variant (7)

Genes whose perturbation gives this phenotype (15):
- ercc-1 (ERCC1-like central domain-containing protein): (allele) WBPaper00044163
- lin-61 (Protein lin-61): (allele) WBPaper00042141
- mks-6 (C2 domain-containing protein): (allele) WBPaper00044163
- mrg-1 (Mortality factor related protein 1): (allele) WBPaper00040569; (RNAi) WBPaper00040569
- nth-1 (Endonuclease III homolog): (allele) WBPaper00041521
- polh-1 (DNA polymerase eta): (RNAi) WBPaper00027172
- polk-1 (DNA polymerase kappa): (RNAi) WBPaper00027172
- polq-1 (DNA polymerase theta): (allele) WBPaper00046942
- R10E4.13: (allele) WBPaper00041521
- rpa-2 (Replication protein A C-terminal domain-containing protein): (RNAi) WBPaper00035099
- scc-2 (Nipped-B-like protein scc-2): (RNAi) WBPaper00040110
- ufd-2 (Ubiquitin conjugation factor E4 ufd-2): (allele) WBPaper00050185
- xpa-1 (XPA C-terminal domain-containing protein): (allele) WBPaper00044163; (allele) WB:WBVar00089073
- xpf-1 (DNA repair endonuclease XPF): (allele) WBPaper00044163
- xpg-1 (XPG (Xeroderma Pigmentosum group G) DNA repair gene homolog): (allele) WBPaper00044163

Further genes annotated to more specific terms (7):
- bec-1 (Beclin homolog)
- fzo-1 (Transmembrane GTPase fzo-1)
- drp-1 (Dynamin-1-like protein drp-1)
- eat-3 (Dynamin-like GTPase OPA1, mitochondrial)
- pink-1 (Serine/threonine-protein kinase pink-1, mitochondrial)
- glp-1 (glp-1/Notch intracellular domain)
- unc-51 (Serine/threonine-protein kinase unc-51)
